Organism: Mus musculus
Source: Gene Ontology annotations
Aspect: biological process
Further genes annotated only to more specific terms: 1086
Evidence codes: IBA biological aspect of ancestor; IDA direct assay; IEA electronic annotation; IMP mutant phenotype; ISO sequence orthology; ISS sequence or structural similarity

Genes annotated directly (34):
- Serpina1d (serine (or cysteine) peptidase inhibitor, clade A, member 1D): acts upstream of or within, IDA (occurs in bone marrow) PMID:15795238 | involved in, IEA
- Bcl2 (B cell leukemia/lymphoma 2): acts upstream of or within, IMP (occurs in myeloid cell) PMID:12855558; ISO PMID:9184696
- Mapkapk2 (MAP kinase-activated protein kinase 2): involved in, ISS; IBA; IEA; ISO
- Nfkbiz (nuclear factor of kappa light polypeptide gene enhancer in B cells inhibitor, zeta): involved in, IMP PMID:26776679
- Ccl5 (C-C motif chemokine ligand 5): acts upstream of or within, IDA PMID:1375672
- Bcl2l1 (BCL2-like 1): acts upstream of or within, ISO PMID:9184696
- Heatr9 (HEAT repeat containing 9): acts upstream of or within, IMP (occurs in pulmonary alveolar epithelial cell) PMID:32678841
- Avpr2 (arginine vasopressin receptor 2): acts upstream of or within, IMP (occurs in fibroblast) PMID:10395695; IMP (occurs in monocyte) PMID:10395695; IMP (occurs in neutrophil) PMID:10395695
- Serpina3f (serine (or cysteine) peptidase inhibitor, clade A, member 3F): acts upstream of or within, IDA (occurs in bone marrow) PMID:15795238 | involved in, IBA
- Serpina1a (serine (or cysteine) peptidase inhibitor, clade A, member 1A): acts upstream of or within, IDA (occurs in bone marrow) PMID:15795238 | involved in, IEA
- Serpina3m (serine (or cysteine) peptidase inhibitor, clade A, member 3M): acts upstream of or within, IDA (occurs in bone marrow) PMID:15795238 | involved in, IBA
- Mapkapk3 (mitogen-activated protein kinase-activated protein kinase 3): involved in, ISS; IBA; IEA; ISO
- Serpina1c (serine (or cysteine) peptidase inhibitor, clade A, member 1C): acts upstream of or within, IDA (occurs in bone marrow) PMID:15795238 | involved in, IEA
- Serpina3k (serine (or cysteine) peptidase inhibitor, clade A, member 3K): acts upstream of or within, IDA (occurs in bone marrow) PMID:15795238 | involved in, IBA
- Ppp3cb (protein phosphatase 3, catalytic subunit, beta isoform): acts upstream of or within, IMP (occurs in T cell) PMID:18097009
- Serpina1e (serine (or cysteine) peptidase inhibitor, clade A, member 1E): acts upstream of or within, IDA (occurs in bone marrow) PMID:15795238 | involved in, IEA
- Coro1a (coronin, actin binding protein 1A): acts upstream of or within, IMP (occurs in thymocyte) PMID:18836449
- Il12rb2 (interleukin 12 receptor, beta 2): acts upstream of or within, IMP (occurs in monocyte) PMID:11489994 | involved in, IEA
- Kcnj8 (potassium inwardly-rectifying channel, subfamily J, member 8): acts upstream of or within, IMP PMID:17077304
- Mcl1 (myeloid cell leukemia sequence 1): acts upstream of or within, ISO PMID:9184696
- Cfh (complement component factor h): acts upstream of or within, IDA PMID:19299737
- Acp5 (acid phosphatase 5, tartrate resistant): acts upstream of or within, IDA (occurs in macrophage; occurs in bone marrow) PMID:8200916
- Xcr1 (chemokine (C motif) receptor 1): acts upstream of or within, IDA (occurs in precursor B cell) PMID:10518929
- Timp1 (tissue inhibitor of metalloproteinase 1): involved in, IBA; IEA
- Serpina1b (serine (or cysteine) preptidase inhibitor, clade A, member 1B): acts upstream of or within, IDA (occurs in bone marrow) PMID:15795238 | involved in, IEA
- Serpina3i (serine (or cysteine) peptidase inhibitor, clade A, member 3I): acts upstream of or within, IDA (occurs in bone marrow) PMID:15795238 | involved in, IBA
- Serpina3g (serine (or cysteine) peptidase inhibitor, clade A, member 3G): acts upstream of or within, IDA (occurs in bone marrow) PMID:15795238 | involved in, IBA
- Serpina3n (serine (or cysteine) peptidase inhibitor, clade A, member 3N): acts upstream of or within, IDA (occurs in bone marrow) PMID:15795238 | involved in, IBA
- Scgb1a1 (secretoglobin, family 1A, member 1): involved in, ISO; IEA
- Comt (catechol-O-methyltransferase): acts upstream of or within, IMP PMID:22192380
- Cited1 (Cbp/p300-interacting transactivator with Glu/Asp-rich carboxy-terminal domain 1): involved in, IDA PMID:9811838
- Traf3ip2 (TRAF3 interacting protein 2): involved in, IMP (part of inflammatory response; part of gene expression; part of eosinophil homeostasis) PMID:19155512
- Arpin (actin-related protein 2/3 complex inhibitor): acts upstream of or within, IDA PMID:39298260
- Serpina3c (serine (or cysteine) peptidase inhibitor, clade A, member 3C): acts upstream of or within, IDA (occurs in bone marrow) PMID:15795238 | involved in, IBA

Genes annotated directly: involved in, IEA (14):
- Nfkb2 (nuclear factor of kappa light polypeptide gene enhancer in B cells 2, p49/p100)
- Aanat (arylalkylamine N-acetyltransferase)
- Ikbke (inhibitor of kappaB kinase epsilon)
- Pou5f1 (POU domain, class 5, transcription factor 1)
- Gh (growth hormone)
- Fos (Fos proto-oncogene, AP-1 transcription factor subunit)
- Mmp2 (matrix metallopeptidase 2)
- Ins1 (insulin I)
- Jun (Jun proto-oncogene, AP-1 transcription factor subunit)
- Skil (SKI-like proto-oncogene)
- Pdx1 (pancreatic and duodenal homeobox 1)
- Rara (retinoic acid receptor, alpha)
- Phb1 (prohibitin 1)
- Slco1b2 (solute carrier organic anion transporter family, member 1b2)

Genes annotated directly: involved in, ISO (12):
- Ctrb1 (chymotrypsinogen B1)
- Sp100 (nuclear antigen Sp100)
- Csprs (component of Sp100-rs)
- Casp6 (caspase 6)
- Ddost (dolichyl-di-phosphooligosaccharide-protein glycotransferase)
- Stat3 (signal transducer and activator of transcription 3)
- Ptgs2 (prostaglandin-endoperoxide synthase 2)
- Stat6 (signal transducer and activator of transcription 6)
- Osmr (oncostatin M receptor)
- Ctnnb1 (catenin beta 1)
- Il6ra (interleukin 6 receptor, alpha)
- Synj1 (synaptojanin 1)

Genes annotated directly: involved in, IBA (13):
- Rel (Rel proto-oncogene, NFKB subunit)
- Rela (Rela proto-oncogene, NFKB subunit)
- Relb (Relb proto-oncogene, NFKB subunit)
- Sele (selectin, endothelial cell)
- Sell (selectin, lymphocyte)
- Selp (selectin, platelet)
- Serpina16 (serine (or cysteine) peptidase inhibitor, clade A (alpha-1 antiproteinase, antitrypsin), member 16)
- Serpina3a (serine (or cysteine) peptidase inhibitor, clade A, member 3A)
- Serpina3b (serine (or cysteine) peptidase inhibitor, clade A, member 3B)
- Serpina3j (serine (or cysteine) peptidase inhibitor, clade A (alpha-1 antiproteinase, antitrypsin), member 3J)
- Timp2 (tissue inhibitor of metalloproteinase 2)
- Timp3 (tissue inhibitor of metalloproteinase 3)
- Timp4 (tissue inhibitor of metalloproteinase 4)

Genes annotated directly: involved in, IEA; ISO (9):
- Cxcl16 (C-X-C motif chemokine ligand 16)
- Lifr (LIF receptor alpha)
- Col3a1 (collagen, type III, alpha 1)
- Tmem102 (transmembrane protein 102)
- Il6st (interleukin 6 signal transducer)
- Cd274 (CD274 antigen)
- Srf
- Pml (promyelocytic leukemia)
- Aldh1a2 (aldehyde dehydrogenase family 1, subfamily A2)

GO term: response to cytokine
Any process that results in a change in state or activity of a cell or an organism (in terms of movement, secretion, enzyme production, gene expression, etc.) as a result of a cytokine stimulus.
Identifier: GO:0034097
Synonyms: response to cytokine stimulus
Parent terms: is a response to peptide
Child terms with annotated genes: response to type I interferon (73); response to type II interferon (138); response to type III interferon (6); response to tumor necrosis factor (192); response to interferon-alpha (33); response to interferon-beta (74); response to interleukin-13 (11); response to macrophage colony-stimulating factor (9); response to interleukin-3 (6); response to erythropoietin (9); response to stem cell factor (3); response to interleukin-1 (107); response to interleukin-2 (16); response to interleukin-4 (36); response to interleukin-12 (14); response to interleukin-15 (12); response to interleukin-18 (17); response to interleukin-6 (41); response to interleukin-9 (9); response to interleukin-11 (2); cellular response to cytokine stimulus (1040); response to granulocyte macrophage colony-stimulating factor (15); response to interleukin-17 (30); response to interleukin-8 (6); response to interleukin-7 (25); response to leukemia inhibitory factor (298); response to chemokine (101)
